aortic valve morphogenesis
Rattus norvegicus, Gene Ontology annotations

The process in which the structure of the aortic valve is generated and organized.

Identifier: GO:0003180
Parent terms: is a heart valve morphogenesis; part of aortic valve development
Child terms with annotated genes: aortic valve formation (2)
Aspect: biological process
Evidence codes: IEA electronic annotation; ISO sequence orthology

Genes annotated directly (1):
- Nfatc1 (nuclear factor of activated T-cells 1): acts upstream of or within, ISO

Genes annotated directly: involved in, IEA; ISO (11):
- Adamts19 (ADAM metallopeptidase with thrombospondin type 1 motif, 19)
- Adamts5 (ADAM metallopeptidase with thrombospondin type 1 motif, 5)
- Emilin1 (elastin microfibril interfacer 1)
- Gata4 (GATA binding protein 4)
- Hey2 (hes-related family bHLH transcription factor with YRPW motif 2)
- Notch1 (notch receptor 1)
- Rb1 (RB transcriptional corepressor 1)
- Smad6 (SMAD family member 6)
- Sox9 (SRY-box transcription factor 9)
- Tbx20 (T-box transcription factor 20)
- Tgfb1 (transforming growth factor, beta 1)

Genes annotated directly: involved in, ISO (19):
Axin2 Bmp4 Dll4 Efna1 Eln Gata3 Gata5 Hey1 Nos3 Robo1 Robo2 Rock1 Rock2 Slit2 Slit3 Smad2 Tgfbr2 Tie1 Twist1

Further genes annotated to more specific terms (2):
Cdh11, Rhoa
